Organism: Homo sapiens
Source: miEAA, miRTarBase mature

microRNAs (37):
hsa-miR-4753-3p, hsa-miR-3180-5p, hsa-miR-371a-5p, hsa-miR-7850-5p, hsa-miR-514b-5p, hsa-miR-2909, hsa-miR-6809-3p, hsa-miR-616-5p, hsa-miR-1270, hsa-miR-4677-5p, hsa-miR-4531, hsa-miR-130b-5p, hsa-miR-659-3p, hsa-miR-7156-5p, hsa-miR-129-5p, hsa-miR-337-3p, hsa-miR-4683, hsa-miR-6739-3p, hsa-miR-373-5p, hsa-miR-372-5p, hsa-miR-4768-5p, hsa-miR-296-3p, hsa-miR-5571-5p, hsa-miR-371b-5p, hsa-miR-202-5p,
hsa-miR-590-3p, hsa-miR-3124-3p, hsa-miR-2117, hsa-miR-6833-3p, hsa-miR-525-5p, hsa-miR-10a-3p, hsa-miR-1298-5p, hsa-miR-620, hsa-miR-4273, hsa-miR-513c-5p, hsa-miR-5002-5p, hsa-miR-520a-5p

microRNA set: TRABD2A
